GO term: sulfite reductase (NADPH) activity
Species: Escherichia coli K-12
Database: Gene Ontology annotations
Description: Catalysis of the reaction: hydrogen sulfide + 3 NADP+ + 3 H2O = sulfite + 3 NADPH + 3 H+.
Identifier: GO:0004783
Synonyms: sulphite reductase (NADPH) activity
Parent terms: is a oxidoreductase activity, acting on a sulfur group of donors, NAD(P) as acceptor
Aspect: molecular function
Evidence codes: EXP inferred from experiment; IDA direct assay; IEA electronic annotation

Genes annotated directly (2):
- cysI (sulfite reductase, hemoprotein subunit): enables, IEA
- cysJ (sulfite reductase, flavoprotein subunit): enables, EXP PMID:10860732; IEA

Complexes and other annotated entities (1):
- Sulfite reductase [NADPH] complex: enables, IDA PMID:4144254
